Myeloid cell, Mandibular alveolar bone
Mus musculus, CellMarker 2.0

Cell Ontology: CL:0000763
Papers: Mapping the immune microenvironment for mandibular alveolar bone homeostasis at single-cell resolution. Bone research 2021 (PMID 33723232)
Tissue: Mandibular alveolar bone
Condition: normal

Marker genes (1):
- Mpo (myeloperoxidase): experiment (PMID 33723232)
